glutathione biosynthetic process
Mus musculus, Gene Ontology annotations

The chemical reactions and pathways resulting in the formation of glutathione, the tripeptide glutamylcysteinylglycine, which acts as a coenzyme for some enzymes and as an antioxidant in the protection of sulfhydryl groups in enzymes and other proteins.

Identifier: GO:0006750
Synonyms: glutathione anabolism; glutathione biosynthesis; glutathione formation; glutathione synthesis
Parent terms: is a glutathione metabolic process; is a nonribosomal peptide biosynthetic process; is a modified amino acid biosynthetic process; is a sulfur compound biosynthetic process
Aspect: biological process
Evidence codes: IBA biological aspect of ancestor; IC inferred by curator; IDA direct assay; IEA electronic annotation; IMP mutant phenotype; ISO sequence orthology; ISS sequence or structural similarity

Genes annotated directly (9):
- Gclc (glutamate-cysteine ligase, catalytic subunit): acts upstream of or within, IMP PMID:10805773; IDA PMID:16081425 | involved in, IEA; ISS; IBA; ISO
- Cryaa (crystallin, alpha A): acts upstream of or within, IDA (occurs in mitochondrion) PMID:22442691
- Slc1a2 (solute carrier family 1 (glial high affinity glutamate transporter), member 2): involved in, IDA PMID:12614333
- Ggt1 (gamma-glutamyltransferase 1): involved in, IMP PMID:12468440
- Mgst2 (microsomal glutathione S-transferase 2): involved in, IEA; ISO
- Gss (glutathione synthetase): involved in, IEA; IBA; ISO
- Slc1a1 (solute carrier family 1 (neuronal/epithelial high affinity glutamate transporter, system Xag), member 1): involved in, IDA PMID:12614333
- Gclm (glutamate-cysteine ligase, modifier subunit): acts upstream of or within, IMP (occurs in metanephros) PMID:12384496; IMP (occurs in pancreas) PMID:12384496; IMP (occurs in plasma) PMID:12384496; IDA PMID:16081425 | involved in, IEA; ISS; IBA; ISO
- Hagh (hydroxyacyl glutathione hydrolase): acts upstream of or within, IC PMID:1914521 | involved in, ISO
